interstitial nephritis
Caenorhabditis elegans, Alliance of Genome Resources disease annotations

Inflammation of the interstitial tissue of the kidney. This term is generally used for primary inflammation of KIDNEY TUBULES and/or surrounding interstitium. For primary inflammation of glomerular interstitium, see GLOMERULONEPHRITIS. Infiltration of the inflammatory cells into the interstitial compartment results in EDEMA, increased spaces between the tubules, and tubular renal dysfunction.

Identifier: DOID:1063
Synonyms: interstitial nephritides; renal tubulo-interstitial disease; tubulointerstitial nephritides; tubulointerstitial nephritis
Parent terms: is a nephritis
Child terms with annotated genes: karyomegalic interstitial nephritis (1); pyelonephritis (6)
Evidence codes: IEA electronic annotation

Associated genes (5):
- F15E6.6 (Xanthine dehydrogenase): implicated via orthology, IEA based on Xdh (Rno)
- gad-3 (putative aldehyde oxidase gad-3): implicated via orthology, IEA based on Xdh (Rno)
- skn-1 (BZIP domain-containing protein;Protein skinhead-1): marker via orthology, IEA based on Nfe2l2 (Rno)
- sknr-1 (BZIP domain-containing protein): marker via orthology, IEA based on Nfe2l2 (Rno)
- xdh-1 (xanthine dehydrogenase): implicated via orthology, IEA based on Xdh (Rno)

Further genes annotated to more specific terms (7):
acn-1 cytb-5.1 dbl-1 fan-1 mlt-11 tig-2 ZK287.4
